Gene set: RNA splicing, via transesterification reactions with bulged adenosine as nucleophile (GO:0000377)
Species: Caenorhabditis elegans
Database: WormEnrichr library GO Biological Process 2018
Set type: genes annotated to a Gene Ontology biological process

Genes (54):
bud-13, bud-31, cwc-15, dbr-1, eftu-2, grld-1, gut-2, hrpa-1, let-858, lsm-3, lsm-5, lsm-6, lsm-8, mdt-15, mec-8, mog-1, mog-2, ncbp-1, ncbp-2, nono-1, phf-5, plrg-1, pqn-80, prp-3, prp-31,
prp-4, prp-40, prp-6, prp-9, ptb-1, rnp-2, rnp-3, rnp-5, rnp-7, rsp-1, rsp-2, rsp-4, rsp-5, rsp-6, rsp-7, rsp-8, sap-49, sftb-2, sftb-6, snr-2, snr-5, snr-7, snrp-200, snu-13, syf-1,
syf-3, teg-4, uaf-2, ubl-5
